Gene set: DMS454 LUNG
Species: Homo sapiens
Database: Enrichr library Cancer Cell Line Encyclopedia
Set type: genes highly expressed in a cancer cell line relative to other lines
Resource: https://portals.broadinstitute.org/ccle/home

Genes (370):
DOLPP1, DACH2, CCDC89, SYT4, SYNDIG1, LOC100505547, TDRG1, LOC100506083, TRIM68, LOC100506291, GSTA3, MMP26, KCNA1, NOL4, KRT24, KLK12, KLHL34, HMGCS2, RAI2, C5orf58, MORN5, PAH, TMEM176B, LOH12CR2, HFM1,
LOC100506790, THEMIS, KCNJ3, SLC39A5, CALCA, LOC100506409, CPLX1, SUCNR1, F5, FAM133A, INS, SAP25, SYT7, OR51E1, DEUP1, SV2B, PCSK2, GAS2, CPB2, LOC283875, CALR3, COL24A1, MCF2L, FAM222A, TTC29,
ASCL1, ADRB1, C9orf152, LOC148145, HNF4A, APOA2, LOC100289019, GC, CYB5R5, RAPGEF4, KCNE4, NEFM, DMGDH, F2, CLEC2L, ANKS4B, TIGD4, C8A, AGT, WNK3, PROC, PCDHB3, DUSP13B, RIIAD1, PHF8,
RAB39A, KCNH6, ABLIM2, ST8SIA3, RAP1GAP2, LOC100652965, LOC401233, CPEB3, RYR2, LOC286114, IGLV7-43, PRB3, AKAIN1, XGY2, GBA3, PET117, CXXC4, GP2, SLC15A1, PNPLA7, SNAP91, RPRM, DHFR2, FBXO15, CYP2C8,
MTCP1, SCN2A, LINC00261, LRRC10B, TPPP2, NOX4, UBL4A, XG, KLB, PCDHA2, ONECUT3, F7, LGSN, IHH, SCRN3, CALCRL, WFDC10A, MECP2, GUCY2C, ZMYND12, PALM3, DSPP, FAM3B, STXBP5L, CDH7,
PRSS53, RASSF10, MLIP, SLC35D3, SCGN, CEP44, PPP1R14D, LOC100505668, VWA5B2, ANXA13, LOC100287813, GRIN2C, NSG2, LOC100506652, HOXD11, PIK3C2G, KLK15, SLC5A11, LOC386758, KHDRBS2, GJA4, MKRN7P, RIMBP2, SLC38A3, AMBP,
ENPP7, C1QTNF4, TDRD1, HOXD9, HGD, LOC100507563, BAALC-AS2, ACAP3, SCN3A, MARCHF11, ACTR6, CLRN3, WDSUB1, LOC100507353, PLA1A, SVOP, MIR9-1HG, ASB8, TMEM176A, SEC11C, RAB39B, MAP7D2, KCND2, HOXD10, VIL1,
ZNF233, RFX6, KRTAP4-1, ATP6V0B, RIMKLA, LOC100506827, C4BPA, PTPRN, GLDN, IFT140, SLC38A11, COLEC11, DDC, ZRANB1, MAML3, BRCC3, LOC389023, LOC100505697, KCNH7, OR51E2, EEF1AKMT2, CDK5R2, C1QTNF12, SPATA17, LOC100506126,
NR0B2, ARL6IP1, SEL1L2, UBE2QL1, LOC100505659, MCMDC2, PGM5, ENAM, C11orf65, DLL4, SSTR5, HS3ST6, DIO1, TMEM38B, APOH, CCR8, MAB21L4, LOC100128840, SHISA8, FOLH1, POU6F2, CALCB, SGSM1, LHX8, TMED6,
TMEM230, NR0B1, LOC145837, CDK5RAP1, DCDC1, C1orf210, PLCL1, APOC3, LOC100652994, CCL27, LOC100129794, GCG, COL21A1, C12orf42, ST18, SSX1, KCNB1, PUSL1, CEL, BHMT, TSPAN16, NLRP4, UBR3, MOV10L1, KRT40,
DGKG, AKR1C4, DLL1, SYT2, LOC340107, FFAR2, DNAJC6, AVIL, SLC25A47, INSM1, SPINK1, PEX5L, GSTA1, HTR1D, CLNK, TAC4, HEPACAM2, RBFOX1, CADM2, GIPC2, BHMT2, LOC375196, SLC7A9, BRDT, BPHL,
PRLR, PLPPR1, TTR, NDST4, SLC7A14, CLCN1, FGGY, LOC643072, TBCCD1, BRINP3, LOC339290, LOC100506851, SST, TNXB, LINC00574, SCG3, FGF14, LOC400794, VBP1, PKHD1L1, HSPB9, ADGRD1, COL22A1, CR1L, RBM20,
PPP1R36, FGF12, IFNA6, LOC100507594, FGB, APOM, UBE3B, TREML3P, FRK, POU4F2, SLC18A2, CPLX2, GPC5, KLHL41, FSD1L, LOC255167, LOC283481, OLFM3, HMGB3P1, CLDN18, GNAO1, PGAM2, RNF186, CEP126, PEMT,
LILRA4, C1orf105, KCNB2, CHST9, DDX25, LOC100507250, HAL, FOXA3, NTS, PRLHR, DNAJC3-DT, CACFD1, LOC100652954, LOC100505683, SLC25A34, CFAP95, TSPEAR-AS1, RDH12, HCN4, PPARGC1A, LOC100506553, RNF183, ALG10B, SCNN1G, FAM167A-AS1,
GRP, ADH1A, NKX2-2, LOC100505794, THPO, TF, KCNJ6, EFCAB13, CIMAP3, TINAG, GARIN4, SERPINA10, RALGPS1, ABHD2, IGSF22, CHGB, VTN, BMP8A, A1CF, C3orf80
